Organism: Homo sapiens
Source: miEAA, NPInter precursor

microRNAs (2):
hsa-mir-24-1, hsa-mir-98

microRNA set: NONHSAG009102
